Organism: Mus musculus
Source: Mouse Genome Informatics, Mammalian Phenotype annotations of single-gene genotypes

Genes whose perturbation gives this phenotype (45):
- Tnfsf10 (tumor necrosis factor (ligand) superfamily, member 10): Tnfsf10<tm1Mjs>/Tnfsf10<tm1Mjs> PMID:12577054
- Gpr34 (G protein-coupled receptor 34): Gpr34<tm1.1Shbg>/Gpr34<tm1.1Shbg> PMID:21097509
- Mbp (myelin basic protein): Mbp<shi>/Mbp<shi> PMID:9628454
- Tnfrsf21 (tumor necrosis factor receptor superfamily, member 21): Tnfrsf21<tm1Vmd>/Tnfrsf21<tm1Vmd> PMID:11714751
- Nfatc1 (nuclear factor of activated T cells, cytoplasmic, calcineurin dependent 1): Nfatc1<tm1.1Fbs>/Nfatc1<tm1.1Fbs> PMID:32986812
- Gnai2 (G protein subunit alpha i2): Gnai2<tm1Lbi>/Gnai2<tm1Lbi> PMID:8613481
- Rgcc (regulator of cell cycle): Rgcc<tm1Hrus>/Rgcc<tm1Hrus> PMID:25770350
- Prdm11 (PR domain containing 11): Prdm11<tm1.1Ahl>/Prdm11<tm1.1Ahl> PMID:26263558
- Tnfrsf18 (tumor necrosis factor receptor superfamily, member 18): Tnfrsf18<tm1Ppp>/Tnfrsf18<tm1Ppp> PMID:12070049
- Il20rb (interleukin 20 receptor beta): Il20rb<tm1Uwe>/Il20rb<tm1Uwe> PMID:19124723
- Hsh2d (hematopoietic SH2 domain containing): Hsh2d<tm1Viss>/Hsh2d<tm1Viss> PMID:16880512
- Stat6 (signal transducer and activator of transcription 6): Stat6<tm1Gru>/Stat6<tm1Gru> PMID:12441072
- Il15ra (interleukin 15 receptor, alpha chain): Il15ra<tm1.1Nsl>/Il15ra<tm1.1Nsl> PMID:15322176
- Tax1bp1 (Tax1 (human T cell leukemia virus type I) binding protein 1): Tax1bp1<tm1Ktj>/Tax1bp1<tm1Ktj> PMID:18239685
- Lgals1 (lectin, galactose binding, soluble 1): Lgals1<tm1Rob>/Lgals1<tm1Rob> PMID:17589510
- Ppia (peptidylprolyl isomerase A): Ppia<tm1Lubn>/Ppia<tm1Lubn> PMID:15308100
- Vipr2 (vasoactive intestinal peptide receptor 2): Vipr2<tm1Ajh>/Vipr2<tm1Ajh> PMID:11698667
- Ifng (interferon gamma): Ifng<tm1Ts>/Ifng<tm1Ts> PMID:9973424
- Dmd (dystrophin, muscular dystrophy): Dmd<mdx>/Dmd<mdx> PMID:19451692; Dmd<mdx>/Y PMID:19451692
- Ndfip1 (Nedd4 family interacting protein 1): Ndfip1<Gt(RRD002)Byg>/Ndfip1<Gt(RRD002)Byg> PMID:23851689
- Tnfaip8l2 (tumor necrosis factor, alpha-induced protein 8-like 2): Tnfaip8l2<tm1Yhcn>/Tnfaip8l2<tm1Yhcn> PMID:18455983
- Laptm5 (lysosomal-associated protein transmembrane 5): Laptm5<tm1Jow>/Laptm5<tm1Jow> PMID:18619870
- Mefv (Mediterranean fever): Mefv<tm5.1(MEFV)Chae>/Mefv<tm5.1(MEFV)Chae> PMID:21600797
- Socs3 (suppressor of cytokine signaling 3): Socs3<tm1Jni>/Socs3<+> PMID:12591901
- Dusp22 (dual specificity phosphatase 22): Dusp22<tm1Tht>/Dusp22<tm1Tht> PMID:24714587
- Itgax (integrin alpha X): Itgax<tm1Bll>/Itgax<tm1Bll> PMID:17525267
- Dtx1 (deltex 1, E3 ubiquitin ligase): Dtx1<tm1.2Mzl>/Dtx1<tm1.2Mzl> PMID:19592273
- Stk17b (serine/threonine kinase 17b (apoptosis-inducing)): Stk17b<tm1Hed>/Stk17b<tm1Hed> PMID:15589167
- Tnf (tumor necrosis factor): Tnf<tm2Gkl>/Tnf<+> PMID:18854186
- Pdcd1lg2 (programmed cell death 1 ligand 2): Pdcd1lg2<tm2Shr>/Pdcd1lg2<tm2Shr> PMID:16606670
- Sit1 (suppression inducing transmembrane adaptor 1): Sit1<tm1Lsmn>/Sit1<tm1Lsmn> PMID:16107703
- Nfkb2 (nuclear factor of kappa light polypeptide gene enhancer in B cells 2, p49/p100): Nfkb2<tm1Brv>/Nfkb2<tm1Brv> PMID:9314550
- Ctla4 (cytotoxic T-lymphocyte-associated protein 4): Ctla4<tm1Mak>/Ctla4<tm1Mak> PMID:18845758
- Adamts14 (ADAM metallopeptidase with thrombospondin type 1 motif 14): Adamts14<Gt(511E11)Cmhd>/Adamts14<Gt(511E11)Cmhd> PMID:29649548
- Pparg (peroxisome proliferator activated receptor gamma): Pparg<tm1Tka>/Pparg<+> PMID:10549291
- Dgka (diacylglycerol kinase, alpha): Dgka<tm1Xpz>/Dgka<tm1Xpz> PMID:17028587
- Ptpn22 (protein tyrosine phosphatase, non-receptor type 22 (lymphoid)): Ptpn22<tm1.1Draw>/Ptpn22<tm1.1Draw> PMID:23619366; Ptpn22<tm1.1Draw>/Ptpn22<+> PMID:23619366
- Cblb (Cbl proto-oncogene b): Cblb<tm1Hua>/Cblb<tm1Hua> PMID:15589167
- Tcra (T cell receptor alpha chain): Tcra<Ln1Ogu>/Tcra<+> PMID:17785826
- Mog (myelin oligodendrocyte glycoprotein): Mog<tm1Reid>/Mog<tm1Reid> PMID:14624757
- Klrc1 (killer cell lectin-like receptor subfamily C, member 1): Klrc1<tm1Mmka>/Klrc1<tm1Mmka> PMID:25251060
- Sesn1 (sestrin 1): Sesn1<tm1a(EUCOMM)Wtsi>/Sesn1<tm1a(EUCOMM)Wtsi> PMID:28114291
- B3gnt6 (UDP-GlcNAc:betaGal beta-1,3-N-acetylglucosaminyltransferase 6): B3gnt6<tm1Lx>/B3gnt6<tm1Lx> PMID:17517967
- Rnf128 (ring finger protein 128): Rnf128<tm1Cdon>/Rnf128<tm1Cdon> PMID:20493730
- Stk4 (serine/threonine kinase 4): Stk4<Gt(AJ0315)Wtsi>/Stk4<Gt(AJ0315)Wtsi> PMID:19073936

Phenotype: increased interleukin-2 secretion
increase in the production or release of a soluble substance elaborated by antigen- or mitogen-stimulated T-cells which induces DNA synthesis in naive lymphocytes
Identifier: MP:0008687
Synonyms: increased IL-2 secretion; increased IL2 secretion; increased interleukin II secretion; increased interleukine 2 secretion; increased lymphocyte mitogenic factor secretion; increased Ro-23-6019 secretion
Parent terms: is a abnormal interleukin-2 secretion
